Organism: Danio rerio
Source: FishEnrichr library Phenotype GeneRIF Predicted zscore
Set type: genes predicted for the term from their co-expression with genes already linked to it

Genes (39):
adarb1a agrn appb cdk5r1b celf2 clstn1 col1a2 ctnnb1 entpd5a fgf1a fgfr3 hsp70.3 hsp90aa1.2 ihhb kcnip3b kif1b ldb2a lgr4 mgp msi2b mul2 npas4a nr4a3 nrp2b nsfa
nsmfb ntrk3a pcdh19 rxfp1 scube1 shhb sim1a sox6 spred2b stmn4 tcf7l2 tgfb1a tgfbi zic3

Gene set: postoptic commissure
